Organism: Xenopus laevis
Source: Gene Ontology annotations
Aspect: biological process
Evidence codes: IEA electronic annotation

Genes annotated directly: acts upstream of or within, IEA (12):
nme4.L, nme6.L, nme6.S, nme3.L, nme7.L, nme9.L, nme2.L, nme2.S, nme3.S, nme7.S, nme4.S, nme5.L

GO term: GTP biosynthetic process
The chemical reactions and pathways resulting in the formation of GTP, guanosine triphosphate.
Identifier: GO:0006183
Synonyms: GTP anabolism; GTP biosynthesis; GTP formation; GTP synthesis
Parent terms: is a nucleoside triphosphate biosynthetic process; is a purine ribonucleotide biosynthetic process; is a purine ribonucleoside triphosphate biosynthetic process; is a GTP metabolic process
